Organism: Homo sapiens
Source: DisGeNET, all sources
Class: Disease or Syndrome

Score 0.3 or more (8):
TNF, IL1A, ATP1A4, IL1B, IL1RN, RBM26, FLACC1, FNBP1P1

Score below 0.1, mostly text-mined (57):
IL6 CASP8 BCL2 CASP3 CAT LRBA CDKN2A CCR5 CX3CR1 CYBA GGT1 GLI1 GSTM1 GSTT1 HLA-DRB1 HSPA1A HSPA1B HSPA1L HSPA2 HSPA4 IL4 IL10 IL13 IL17A IL18
LAMB1 LTA MBL2 MMP1 MMP2 MMP3 MMP7 OGG1 PTGS2 CCL2 CCL5 SELE SOD2 SPARC SPP1 TGFB1 UGT8 TNFRSF18 IL18R1 RASSF1 BPIFA1 NLRP3 H19 MIR149 MIR18A
MIR499A GGTLC5P MUC5B GGTLC3 GGT2P CCR2 GGTLC4P

Disease: Anthracosis
UMLS: C0003165
